Organism: Schizosaccharomyces pombe
Source: Gene Ontology annotations
Aspect: biological process
Evidence codes: IEA electronic annotation

Genes annotated directly (1):
- pcn1 (DNA polymerase delta processivity factor): involved in, IEA

Further genes annotated to more specific terms (17):
cdc2, cdt1, dfp1, hsk1, lsd1, mek1, mrc1, pof3, pop2, rad3, reb1, rim1, rum1, sap1, swi1, swi3, tel1

GO term: regulation of DNA replication
Any process that modulates the frequency, rate or extent of DNA replication.
Identifier: GO:0006275
Parent terms: is a regulation of DNA metabolic process
Regulates: regulates DNA replication
Child terms with annotated genes: negative regulation of DNA replication (10); positive regulation of DNA replication (8); regulation of DNA-templated DNA replication (17)
